Curated Gene Ontology annotations of one organism
Evidence codes: ISS sequence or structural similarity

cytoplasm (cellular component, GO:0005737)
- rpo2C (DNA-directed RNA polymerase subunit Rpo2C): located in, ISS
- rpo2N (DNA-directed RNA polymerase subunit Rpo2N): located in, ISS

5'-3' RNA polymerase activity (molecular function, GO:0034062)
- rpo2C: enables, ISS
- rpo2N: enables, ISS

Organism: Methanothermobacter thermautotrophicus str. Winter
